Organism: Canis lupus familiaris
Source: Gene Ontology annotations
Aspect: molecular function
Evidence codes: IBA biological aspect of ancestor; IEA electronic annotation

Genes annotated directly: enables, IBA; IEA (5):
PLPP3, PLPP6, PLPP7, SGPP1, SGPP2

GO term: sphingosine-1-phosphate phosphatase activity
Catalysis of the reaction: sphingosine 1-phosphate + H2O = sphingosine + phosphate.
Identifier: GO:0042392
Synonyms: sphingosine-1-phosphate phosphohydrolase activity; SPP phosphatase activity; SPPase activity
Parent terms: is a lipid phosphatase activity
